ceramide translocation
Bos taurus, Gene Ontology annotations

The movement of a ceramide molecule from one leaflet of a membrane bilayer to the opposite leaflet.

Identifier: GO:0099040
Parent terms: is a ceramide transport; is a sphingolipid translocation
Aspect: biological process
Evidence codes: IBA biological aspect of ancestor; IEA electronic annotation

Genes annotated directly (2):
- ABCA2 (ATP binding cassette subfamily A member 2): involved in, IEA
- ABCB1 (ATP-dependent translocase ABCB1): involved in, IBA
